microRNA set: AGGAUUA
Species: Homo sapiens
Database: miEAA, miRBase Seed family mature

microRNAs (1):
- hsa-miR-3159
